microRNA set: GO0051967 negative regulation of synaptic transmission glutamatergic
Species: Rattus norvegicus
Database: miEAA, miRWalk GO mature

microRNAs (3):
- rno-miR-150-5p
- rno-miR-290
- rno-miR-342-3p
